# myeloid

Organism: Homo sapiens
Source: Harmonizome dataset GeneRIF Biological Term Annotations
Set type: biological term
Association: gene-biological term associations from literature-supported statements describing functions of genes
Measurement: association by literature curation

Genes (957):
ABCA3 ABCB1 ABCB10 ABCB6 ABCB8 ABCC1 ABCC11 ABCC3 ABCC4 ABCG2 ABI2 ABL1 ACE ADA ADGRE2 ADGRE3 ADIPOQ ADIPOR1 ADIPOR2 AFDN AFF1 AGA AGO2 AHI1 AHR
AICDA AIFM1 AKAP12 AKT1 AKT2 ALOX12 ALOX15 AMER1 ANG ANGPT1 ANGPT2 ANKRD26 ANPEP APAF1 APBB1IP APP ARHGAP26 ARIH2 ARNT ARRB1 ASXL1 ATF3 ATF4 ATG4B ATM
ATP5F1B ATP5PB ATR AURKA AURKB AURKC AXL B2M B3GNT5 BAALC BABAM2 BACH2 BAG1 BAK1 BAP1 BARD1 BCL11B BCL2 BCL2A1 BCL2L1 BCL2L11 BCL2L12 BCL6 BCOR BCORL1
BCR BECN1 BEX2 BIRC3 BIRC5 BIRC8 BLK BLM BLNK BMI1 BMP2 BMP4 BMPR1B BMX BPI BRAF BRCA1 BRCA2 BSG BTG1 BTK BTN3A1 BUB1 BUB1B CADM1
CALCRL CALR CAMK2G CAMLG CAMP CARM1 CASP3 CASP8 CASP9 CAT CAV1 CBFB CBL CBLB CBX4 CCDC26 CCDC28A CCL11 CCL2 CCL5 CCL8 CCN3 CCNA1 CCNA2 CCND1
CCNE1 CCR5 CCR8 CD14 CD163 CD177 CD19 CD1A CD1B CD1C CD1D CD200 CD200R1 CD209 CD226 CD244 CD247 CD274 CD28 CD300E CD300LB CD300LD CD300LF CD33 CD34
CD36 CD38 CD4 CD44 CD5L CD7 CD79A CD80 CD83 CD86 CD96 CDA CDC25B CDH1 CDK1 CDK6 CDK7 CDK9 CDKN1A CDKN1B CDKN1C CDKN2A CDKN2B CDX2 CEACAM1
CEACAM6 CEBPA CEBPB CEBPD CEBPE CEBPG CEBPZ CELA3B CFLAR CHEK1 CHIC2 CHIT1 CIP2A CKMT2 CLC CLEC12A CLEC12B CLEC1A CLEC4D CLEC4G CLEC9A CLECL1 CLU CMTM5 CNR2
CNTRL COL18A1 CORO1A CREB1 CREBBP CRK CRKL CSF1 CSF1R CSF2 CSF2RA CSF3 CSF3R CSK CTCF CTDSPL CTLA4 CTNNA1 CTNNB1 CTSB CTSG CTSL CUEDC2 CUX1 CX3CR1
CXCL12 CXCL8 CXCR1 CXCR2 CXCR4 CXXC1 CXXC5 CYBA CYP1A1 CYP1A2 CYP2B6 CYP2E1 CYP3A5 CYP4F3 DACH1 DAPK1 DAPK2 DCK DCST2 DCSTAMP DDIT3 DDX18 DDX3Y DDX43 DEFA1
DEFA3 DEFA4 DEFT1P DEK DICER1 DLK1 DLL1 DLL4 DMTF1 DNMT3A DNMT3B DOK2 DPP4 DPP6 DTNA E2F1 E2F7 E4F1 EED EGF EGFR EGLN1 EGR1 EIF4E EIF4EBP1
ELANE ELL ENG ENPP2 EP300 EPB41 EPHX1 ERBB2 ERC1 ERCC1 ERCC2 ERG ESR1 ETNK1 ETV5 ETV6 EZH2 EZR F10 F2RL1 FADD FANCA FANCD2 FAS FASLG
FCAR FCER1G FCGR2A FCGR2B FCHSD2 FERMT2 FES FGF2 FGF4 FGFR1 FGR FIP1L1 FIS1 FKBP5 FLI1 FLT1 FLT3 FLT3LG FLT4 FN1 FOS FOSB FOXM1 FOXO1 FOXO3
FOXO4 FOXP1 FPR1 FUT4 FZD4 FZD9 G6PC3 GAB2 GABARAPL2 GABPA GADD45A GAS2 GAS6 GATA1 GATA2 GFI1 GFI1B GLI1 GLIPR1 GLS GPLD1 GPR84 GPX3 GRB2 GRN
GSK3A GSK3B GSN GSTA1 GSTM1 GSTP1 GSTT1 GSX2 GZMB H19 H2AX HAX1 HBP1 HCK HCLS1 HDAC1 HDAC2 HDAC6 HGF HHEX HIF1A HLA-G HLX HMGA2 HMGB1
HMMR HMOX1 HNRNPK HOMER3 HOXA10 HOXA13 HOXA4 HOXA6 HOXA7 HOXA9 HOXA@ HOXB4 HOXD11 HOXD13 HPSE HRAS HRH4 HSP90AA1 HSPA1A HTT ICOSLG ID1 ID4 IDH1 IDH2
IDO1 IER5 IFI16 IFNA1 IFNAR1 IFNB1 IFNG IGF1 IGF1R IGF2 IGFBP2 IGHM IGHV4-31 IKBKG IKZF1 IL10 IL12B IL15 IL15RA IL17A IL17D IL18 IL1B IL1RAP IL2
IL21 IL24 IL2RA IL3 IL32 IL36A IL36B IL36G IL36RN IL3RA IL4R IL6 INPP5D INPPL1 INS IRAK1 IRF1 IRF4 IRF8 ITGA4 ITGAL ITGAM ITGAX JAG1 JAK1
JAK2 JAK3 JUN JUP KANK1 KAT5 KAT6A KCNH1 KCNH2 KDM1A KDM2B KDM3B KDM5A KDR KIR2DL2 KIR2DS1 KIR2DS2 KIR2DS3 KIR2DS4 KIT KITLG KLF10 KLF2 KLF3 KLF5
KLF6 KLRK1 KMT2A KMT2C KMT2E KRAS KRT7 KSR1 KSR2 L2HGDH L3MBTL1 LAMP3 LATS2 LCN2 LEF1 LEP LEPR LGALS3 LGALS9 LIF LILRB1 LILRB2 LILRB4 LIMS1 LIPA
LLGL1 LMO2 LPXN LRP1 LRP5 LST1 LTBR LTC4S LUC7L2 LY75 LY96 LYL1 LYN MAFB MAGEA3 MAP2K4 MAP3K5 MAP3K8 MAP4K1 MAPK1 MAPK14 MAPK3 MAPK8 MAPK9 MAVS
MBL2 MCL1 MDM2 MECOM MEF2C MEFV MEIS1 MERTK MET MGMT MIR1-2 MIR100 MIR10A MIR124-1 MIR125A MIR125B1 MIR126 MIR142 MIR143 MIR145 MIR146A MIR150 MIR155 MIR17 MIR181A1
MIR181B1 MIR181B2 MIR181C MIR193A MIR193B MIR196B MIR199B MIR20A MIR212 MIR221 MIR222 MIR223 MIR23A MIR26A1 MIR27A MIR27B MIR29A MIR30E MIR31 MIR32 MIR326 MIR328 MIR337 MIR34A MIR34B
MIR375 MIR378A MIR424 MIR451A MIR495 MIR564 MIR663A MIR92A1 MIRLET7A3 MIRLET7C MKNK1 MKNK2 MLF1 MLH1 MLLT1 MLLT11 MLLT3 MLLT6 MME MMP19 MMP2 MMP8 MMP9 MN1 MNDA
MNX1 MPL MPO MR1 MRE11 MRTFA MSI2 MSLN MSR1 MST1R MT-CO2 MTHFD1 MTHFR MTOR MUC1 MVP MXD1 MYB MYC MYD88 MYH10 MYH11 MZF1 NAT2 NBN
NCAM1 NCF4 NCOA2 NCOA3 NCOR2 NCR1 NCR2 NCR3 NDE1 NDRG1 NDRG2 NEBL NECTIN2 NEWENTRY NF1 NFATC1 NFE2L2 NFKB1 NFKB2 NFYB NLRP3 NME1 NME2 NMU NOD2
NOS2 NOS3 NOTCH1 NOX4 NPM1 NPPB NQO1 NR0B2 NR4A1 NR4A3 NRAS NRBP1 NRIP3 NRP1 NRP2 NSD1 NT5C2 NT5C3A NT5E NTRK1 NUMB NUP214 NUP98 OGG1 OIP5
OLFM4 ORM1 OS9 OSBP2 P2RX5 P2RX7 PAK1 PARK7 PAX5 PBX1 PBX3 PCM1 PDCD1 PDCD5 PDCD7 PDGFRA PDGFRB PDIA2 PER2 PER3 PF4 PGP PHF6 PICALM PIK3C2A
PIK3CA PIK3CG PIM1 PIM2 PIN1 PIR PIWIL2 PLA2G4A PLAUR PLCB1 PLCB2 PLCD1 PLEKHG2 PLK1 PLK2 PLSCR1 PMAIP1 PML POR POU2F1 POU2F2 POU4F1 PPP2R5C PPP3R1 PRAME
PRDM12 PRDM16 PRDM2 PRDX2 PRDX4 PRKAB1 PRKCA PRKCD PRKD2 PRKDC PRL PROK1 PROK2 PRTN3 PSEN1 PSEN2 PSIP1 PSMB8 PSMB9 PTBP2 PTEN PTGS1 PTGS2 PTK2B PTK7
PTP4A3 PTPA PTPN1 PTPN11 PTPN13 PTPN22 PTPN6 PTPRC PTPRG PTTG1 PVR RAD51 RAF1 RAMP1 RAPGEF1 RARA RARB RASA1 RASGRP4 RASSF1 RBBP8 RBM15 RBM6 RELA REN
RGS2 RHOA RIGI RIT1 RMDN3 RMI1 RNASE2 ROCK1 ROR1 RPS14 RPS6 RPS6KA2 RPS6KB1 RUNX1 RUNX1T1 RUNX2 RUNX3 RXRA RXRB S100A8 S100A9 S1PR1 SALL4 SAMHD1 SBDS
SDC1 SDC2 SELE SELL SELP SEPTIN6 SEPTIN7 SEPTIN9 SET SETBP1 SETMAR SF3B1 SFRP1 SFRP2 SFRP5 SHMT1 SIGLEC7 SIRPA SIRT1 SKI SLC11A1 SLC22A1 SLC5A8 SLCO1B3 SLPI
SMAD4 SMARCA5 SMARCB1 SMC1A SMC3 SMO SMPD1 SMPD2 SMPD3 SOCS1 SOCS2 SOS1 SP1 SP3 SPARC SPHKAP SPI1 SQSTM1 SRI SRSF1 SRSF2 SSBP2 SST SSTR2 SSX2IP
ST3GAL4 ST7 STAG1 STAG2 STAT3 STAT5A STAT5B STK11 SUMO1 SUMO2 SUZ12 SYK TAF7L TAL1 TAP1 TAP2 TCERG1 TEK TERC TERT TET1 TET2 TET3 TFAP2A TFPI2
TGFB1 TGFB2 TGM2 THBS1 THPO THY1 TIMP1 TIMP3 TIRAP TLE5 TLR1 TLR2 TLR4 TLR7 TLR8 TLR9 TNC TNF TNFAIP3 TNFRSF10A TNFRSF10B TNFRSF10C TNFRSF10D TNFRSF11B TNFRSF1A
TNFRSF8 TNFSF10 TNFSF11 TNFSF13 TNFSF13B TNFSF15 TNFSF9 TOP2A TOP3A TP53 TP73 TPT1 TRAF2 TRAF6 TREM1 TREM2 TRIB1 TRIB2 TRIM24 TRIP12 TRPV5 TRPV6 TSC2 TSLP TWIST1
TYROBP U2AF1 UBASH3B UBE3A ULBP1 ULBP2 ULBP3 USF2 VAV1 VEGFA VEGFC VHL VNN2 VSTM1 VTCN1 WEE1 WIF1 WNT5A WNT7B WT1 XAB2 XIAP XPO1 XRCC1 XRCC3
YWHAH ZBTB16 ZC3H15 ZMYND8 ZNF296 ZRSR2 ZXDC
